Kinase: CDK16 (cyclin dependent kinase 16)
Species: Homo sapiens
Database: KEA3, The Kinase Library library
Content: substrates predicted from peptide-array kinase motifs

Predicted substrates (700):
SEC62, CDCA3, E2F4, ARHGAP11A, PKN3, CCDC74A, VWA5B2, DCAF12, MED26, USP36, PPP1R26, LIG3, PML, DOT1L, INPPL1, BCLAF1, SH3PXD2B, NFATC2IP, ZNF629, C2CD2L, EXPH5, LARP4, ZBTB16, MYC, CEBPZ,
MYO9B, ZNF469, AFDN, BICC1, CCDC28B, OBSCN, BAHCC1, LARP4B, GSTA2, RRBP1, DNMT1, SPEN, ANK2, PTPN3, UBXN2B, DTX3L, PDE3B, FARP2, MICALL1, KANSL1, SGPP1, SLC9A2, CMYA5, LRP6, PPP1R35,
PRR14L, SCAF1, CEP192, PDCD6IP, HCFC1, EXOC5, PSD4, MAGI3, ANKHD1, DISP2, TERF2, WNK3, CLIP3, BICD1, NEK1, CEP43, CDR2L, PHACTR3, UBTF, ZCCHC8, SPEG, SRSF2, KIAA1549, UBN2, POM121,
GPATCH8, IRX5, EML4, RGPD6, HOXA3, DIS3L, JMY, H1-5, DEPDC7, MCIDAS, PPP1R12C, INTS6, PAK6, SIK1, TOPORS, PIK3R2, FNBP1, PCDH1, MAST2, DROSHA, TJP3, AHDC1, MARK2, CLCN7, MAP7D1,
TCOF1, FOXQ1, REV3L, PPP1R3F, DRD4, TANC1, SRCIN1, PALMD, ORC1, TBC1D10B, BRME1, SOX11, RTKN, PPP1R37, ITCH, CHAF1A, AGAP2, PPFIA4, PRR36, TEAD3, PRR14, KIF19, ZNF592, PRKDC, FAM178B,
GLCCI1, KALRN, BCL9L, MICAL3, PRPF3, RITA1, YTHDC2, NUCLEOLIN, COBL, ERC1, TUFT1, TRIM11, ZC3H18, AKAP12, MT-ATP8, LIN28B, CDC42EP2, PPP1R13L, ABL1, SNAP91, DAXX, MGA, SLX4, FER1L6, ATXN2,
FOXK2, INTS3, TFPT, ARRDC1, CDK13, DMWD, SNX14, HCN2, MTX1, HDLBP, FARP1, NR4A1, NCKAP5L, KANK2, JPH1, PCF11, PKN1, ZNF532, NDEL1, PPP4R2, CDC25A, ARHGEF5, WIZ, STMN2, MECP2,
USP21, PRKD3, PTPRC, PDCD4, COL14A1, YEATS2, ZNF687, ZNF628, AGAP3, HIVEP2, CUEDC1, TRIP10, KMT2D, NKX2-4, EP300, TANC2, BCAR3, PERM1, SHROOM2, L3MBTL1, RAPGEF3, TGFB1I1, ATXN2L, PROSER3, KMT2E,
GEN1, ZC3H4, SYTL5, GRB10, SIRT6, NPM1, WDFY4, GAREM1, KIF20A, KIAA0753, APC, SRCAP, PPIL6, ULK1, BUB1, PPRC1, RCSD1, CRAMP1, LRP2, MN1, TRIM13, MAST4, SNTB1, EDC4, ZC3H11A,
CNOT10, KANK1, ZNF598, MYOZ2, NAV1, TXNRD3, MSL3, RPTOR, ZMYM3, RPL18, LARP1B, CCNL1, ATAD2, ALPK3, DENND4B, PLEKHA4, CHD7, PRAG1, LIMD1, SOX18, BTBD10, SMN1, ABCC4, PDLIM2, TMEM131,
REPIN1, TFEB, BLTP1, FOSL2, TBC1D14, SLC2A6, PSRC1, ZNF462, CNTLN, FMN1, DOCK1, IRAK1, LDB3, DNMBP, SPRR2D, H1-1, PPARGC1B, PBRM1, STRN3, PHF20L1, TMEM259, NCOA2, NAPA, CASZ1, PCIF1,
SIPA1, SLC12A9, CEBPE, MYPN, RGPD5, ISCU, MMP1, MRTFB, N4BP3, PLCH1, CCDC88A, SEMA4C, ANO2, PHLDA2, DCLRE1C, ARHGEF17, RBL1, SHROOM1, PALLD, MEX3C, LARP1, DCAF10, PPFIBP1, SIX1, TXLNA,
PARVB, GRAMD2B, BRSK1, FGD1, PHF8, RIF1, MORC2, ANKRD35, MCM9, MARK4, AKIRIN1, H1-4, MRTFA, PRKAG2, CAP1, RREB1, MTUS1, TAF4, CD2AP, NAPG, KIFC3, PTH1R, SIPA1L1, MAGED2, NOLC1,
KIF21A, KLHDC4, RIN1, ARHGAP30, PLEKHG2, NUP107, ANKRD34A, UBAC1, ARHGAP31, GIGYF1, CNOT12, FAM117A, COL4A2, MYT1, TNS1, KDM3B, WIPF3, ROBO4, SUPT7L, RALGPS2, LMOD2, KIF1C, FAM193B, CHD9, PPFIA3,
NECTIN2, AMOTL1, AFTPH, SRSF11, TRIM36, BICD2, SOS1, ZNF428, ERG, PPARGC1A, MKI67, DNAJC30, ZMYND11, CHD4, GTSE1, NCOR2, SART1, ACVR2A, EPOP, RGL3, CCNY, AFAP1L1, STAC2, TJP1, KCTD14,
BEST3, COIL, CRY2, KCNB1, CCDC137, NIPBL, ANKRD17, MINDY1, USP24, ARHGEF40, GGCT, MSL1, ARHGAP39, FBRS, FAM110D, GORASP1, ATG2A, CCDC74B, DLGAP1, ZC3H12A, CDC42BPB, BCL2L12, MTCL1, SACK1G, MADD,
XPO6, ZC3H13, ERC2, DENND2B, CIC, RIOK3, NPHP4, NCOA3, ESPL1, MAP2, CEP89, HASPIN, MAST3, USP43, CADPS, TACC2, FOXK1, PODXL2, RPS6KA4, CCSAP, TPR, SMARCC2, PPP2R3A, PTPN7, YIPF1,
SMN2, CEP68, MAP7, FBF1, CREBBP, GSTA3, LIN37, TTF2, GSE1, EEF2K, CABLES1, HNRNPL, PHLDB1, DLC1, SNTB2, CENPE, DDI2, BCOR, RABEPK, DYNC1LI2, RAD9A, DENND4A, TAF6, TRIP6, TBC1D4,
HMG20A, ADD3, RB1, HSPA12B, KIAA1191, PPP1R1C, SORBS3, MON1B, DGKZ, ARID5A, RAB11FIP5, RERE, PHF3, CCNYL1, MTMR6, MED14, SIX2, CRTC1, REXO4, AGAP1, AAK1, ZNF777, PHF6, MAP4, SUV39H1,
UNC45A, KANSL3, PRR12, SNTA1, ZNF608, MTCL2, BCL9, PLPP3, ZFPM1, SAMD14, NAV3, NPDC1, SHANK2, PDZD8, LRFN4, BOLA1, CARD9, BRF2, ARHGAP45, SH3BP1, RSF1, SRGAP2, VIL1, SYN3, SAP130,
FGD2, IFT54, PAGR1, ARFGEF1, PCLO, FOXO3, RASL11A, PRRC2A, EHHADH, MIEF1, SPECC1, PROB1, HMX2, SSH2, DDX54, NACA, TSSC4, BRCA2, USP15, BBC3, CDC6, TRAPPC14, KCNQ3, RGPD8, DLX6,
GSTA1, SRRM2, RNPS1, ARHGEF11, REXO1, CASKIN1, INO80B, SAC3D1, PHF1, TNIP1, PCDH7, CACNA1H, ABCC5, MYBBP1A, RUFY2, FZD6, NUP35, PLEKHG5, COBLL1, ARHGAP4, CARD10, NFATC4, XRCC1, H1-2, FAT2,
NOXA1, FOXO1, USB1, PMS2, ARHGEF18, MAP1A, PHIP, KCNQ1, MAP3K6, FAM117B, BRF1, HELZ2, AGGF1, MAP1S, NSD1, ESAM, MSL3B, SSH1, DPH1, POLH, GGA3, ZNF385A, RSL1D1, TMIGD2, KIAA1217,
MAP1B, HIF1A, RMI2, KNL1, RAVER1, TH, TNRC18, ZSCAN29, SRA1, CCDC86, KSR2, MAP7D3, DCLRE1A, MAPT, DNTTIP2, CBLB, CRACD, KAT2B, CCDC9, AFAP1, NECAB2, SRRM1, INO80C, STK32C, NUMA1,
ZMYM2, SNCAIP, MAPKBP1, PHOX2A, CORO2A, KIAA1671, HIVEP1, NOP58, ENDOV, TP53, FOXM1, EPS8L3, CDT1, ZC3H3, MARK3, SIK2, CAMSAP3, BLNK, L3MBTL2, SPDL1, FGFR3, DIDO1, GOLM2, CARMIL1, RUSC2,
GATA1, RAPH1, AHNAK, GATAD2A, NAV2, TSC2, KCTD2, LMOD1, PEAR1, GRB7, MAST1, KSR1, TC2N, TELO2, HTT, DTNA, NIBAN2, HTRA2, MCF2L, KMT2B, CARMIL2, GTF2I, MNT, SIPA1L3, NFATC1,
CAMKK2, ATP2B1, ASAP1, RIPOR1, AKIRIN2, NFAT5, NSA2, C2CD3, SCAF11, PLEKHM1, TMTC1, CEP170B, STRN4, IQCE, ITPKB, TTC7B, PHF20, GREB1, MAP3K11, EPB41L1, CHAMP1, USP6NL, ARHGAP22, MUC16, PARVA,
WWC1, THEMIS, PEAK1, SRRM3, ARHGAP17, SETD1B, SYNE4, ZNF268, SYN1, TLE2, KIF26B, SNUPN, UBN1, EFHC2, ACTMAP, IL4R, REPS1, SRP72, LSM11, DGKQ, METTL14, ARHGAP9, FAM110B, CBX6, SKA3
